Pathway: Lysine degradation
Species: Homo sapiens
Database: INOH, ConsensusPathDB

Genes (22):
AADAT, AASDHPPT, AASS, ACAT1, ACAT2, ACLY, ALDH1A1, ALDH1A2, ALDH1B1, ALDH2, ALDH3A2, ALDH7A1, ALDH9A1, BBOX1, CS, ECHS1, EHHADH, GCDH, HADHA, SHMT1, SHMT2, TMLHE
